Organism: Homo sapiens
Source: Harmonizome dataset GO Biological Process Annotations 2015
Set type: biological process

Genes (19):
- ABTB2 (ankyrin repeat and BTB domain containing 2)
- CDKN1B (cyclin dependent kinase inhibitor 1B)
- CERS1 (ceramide synthase 1)
- CRIP1 (cysteine rich protein 1)
- CYP11A1 (cytochrome P450 family 11 subfamily A member 1)
- CYP17A1 (cytochrome P450 family 17 subfamily A member 1)
- EGR1 (early growth response 1)
- HSPA5 (heat shock protein family A (Hsp70) member 5)
- MDM2 (MDM2 proto-oncogene)
- MEF2C (myocyte enhancer factor 2C)
- MYDGF (myeloid derived growth factor)
- OPRD1 (opioid receptor delta 1)
- PINK1 (PTEN induced kinase 1)
- PLA2G4A (phospholipase A2 group IVA)
- PLA2G4F (phospholipase A2 group IVF)
- PRKN (parkin RBR E3 ubiquitin protein ligase)
- SLC9A1 (solute carrier family 9 member A1)
- STAR (steroidogenic acute regulatory protein)
- XBP1 (X-box binding protein 1)

Gene list: cellular response to toxic substance
Any process that results in a change in state or activity of a cell (in terms of movement, secretion, enzyme production, gene expression, etc.) as a result of a toxic stimulus. (Gene Ontology, GO_0097237)
Link: http://amigo.geneontology.org/amigo/term/GO:0097237
